microRNA set: regulation of protein stability (GO:0031647)
Species: Rattus norvegicus
Database: miEAA, GO Annotations indirect mature

microRNAs (19):
- rno-let-7a-5p
- rno-miR-1-3p
- rno-miR-103-3p
- rno-miR-107-3p
- rno-miR-132-3p
- rno-miR-144-3p
- rno-miR-15b-5p
- rno-miR-16-5p
- rno-miR-17-5p
- rno-miR-19b-3p
- rno-miR-21-3p
- rno-miR-21-5p
- rno-miR-212-3p
- rno-miR-216a-5p
- rno-miR-26a-5p
- rno-miR-26b-5p
- rno-miR-290
- rno-miR-34a-5p
- rno-miR-351-5p
